TPR domain binding
Bos taurus, Gene Ontology annotations

Binding to a tetratricopeptide repeat (TPR) domain of a protein, the consensus sequence of which is defined by a pattern of small and large hydrophobic amino acids and a structure composed of helices.

Identifier: GO:0030911
Synonyms: tetratricopeptide repeat domain binding
Parent terms: is a protein domain specific binding
Aspect: molecular function
Evidence codes: IEA electronic annotation; ISS sequence or structural similarity

Genes annotated directly (2):
- HSP90AA1 (heat shock protein 90 alpha family class A member 1): enables, ISS
- SRP72 (signal recognition particle 72): enables, IEA
